Transcription factor: Mysm1 (myb-like, SWIRM and MPN domains 1)
Species: Mus musculus
Database: TransmiR v3, literature

Activated microRNAs (1):
- mmu-mir-150: Adipose-derived stem cells, ChIP; PMID 30895711
